PMC9879425-pone.0280989.s004.XLS-GSE26942 UP-Supplementary Table S1 The Upregulated And Downregulated Genes Of The Three Datasets Obtained From GEO Database
Homo sapiens, Enrichr library Rummagene signatures

Study: PMC9879425, GSE26942
Set type: gene sets mined from supplementary tables of open-access papers
Resource: https://rummagene.com/

Labelled up (125):
ADAMTSL2, ANXA2, ANXA2P2, APOC1, ARPC1B, BGN, CAMK2N1, CDA, CDH3, CDK11A, CDK11B, CDX1, CEACAM1, CEACAM5, CEACAM6, CEACAM7, CEMIP, CHN1, CHRDL2, CLDN1, CLDN2, CLDN3, CLDN7, COL10A1, COL11A1,
COL12A1, COL18A1, COL1A1, COL1A2, COL4A1, COL6A3, COL7A1, COL8A1, CRABP2, CTHRC1, CTXN1, DAP3, DAZAP1, DCBLD1, DEPP1, EFNA2, ESM1, ETV4, F12, FAP, FNDC1, FOXC1, GEM, HEPH, HEYL,
HKDC1, HLA-DRB1, HLA-DRB3, HLA-DRB4, HLA-DRB5, HOXB2, HOXB7, IGF2BP3, ILDR1, ISG15, ITGA5, ITGA8, KLK6, KLK7, KRT17, KRT6A, KRT6B, KRT6C, KRT7, KRT80, LAMC2, LILRA1, LILRA2, LILRA3, LILRA4,
LILRA6, LILRB1, LILRB2, LILRB5, LPCAT1, MFAP2, MMP11, MMP3, MSLN, NKX3-2, NTHL1, PDPN, PHF13, PKDCC, PLA2G2A, PMEPA1, PRND, PRRX1, PSG1, PSG3, PSG4, PSG6, PSG7, PSG8, PSG9,
PTGS2, RARRES1, REG4, S100A3, SERPINB5, SERPINE1, SFRP4, SIK1, SPHK1, SPP1, SULF1, TFAP2A, TFF3, THBS2, THBS4, THY1, TIMP1, TMEM158, TNFRSF12A, TRIM15, TSPAN18, TUBB3, UBE2I, UPP1, YME1L1
